Set: PMC9174882-EMMM-14-e15816-s004.xlsx-MYC GeneSigs-KIM MYC AMPLIFICATION TARGETS DN
Species: Homo sapiens
Database: Enrichr library Rummagene signatures
Study: PMC9174882
Set type: gene sets mined from supplementary tables of open-access papers
Resource: https://rummagene.com/

Labelled down (95):
PLXNA2, F11R, TTC39B, CDH1, CCDC191, LGALS8, TMEM67, ZMAT4, TBPL1, KITLG, COA6, GRP, LCA5, PLEKHG1, NKX2-1, GAB4, ZNF880, SPAG1, KLF5, KCNMB2, ADAMTS18, LPP, CTNNA1, SORBS2, CFLAR,
RIGI, CNTLN, CLEC2D, NFATC2, ZNF160, CCDC171, CCDC146, PRUNE2, PPCS, CFB, XRRA1, ILDR2, RAB3B, SPAG6, GAS2L3, GCA, PAXIP1, PLEKHA2, ZNF292, TCF19, GRHL2, FNBP1L, PIF1, LAMP1, RORA,
ZNF347, ERO1B, BCL2, ATP2B4, MYO6, IL17RD, KIF13B, HMG20B, ELOVL7, NUCB2, SHROOM3, CEBPD, ZNF665, SCNN1A, HS2ST1, PATJ, CYRIA, IL17RB, DPYSL3, RNF38, BRD10, PTPRN2, MARVELD2, ZNF493, HEATR1,
KIRREL3, ZSWIM6, ETV6, IFIH1, GAB2, NEBL, DNER, RIMKLB, ELF3, RASSF6, ATCAY, EXO5, ZNF600, HECTD4, FAM111A, TMBIM4, RNF19A, ATL3, OPTN, DCLK1
